GO term: positive regulation of adenosine receptor signaling pathway
Species: Bos taurus
Database: Gene Ontology annotations
Description: Any process that activates or increases the frequency, rate or extent of the adenosine receptor signaling pathway. The adenosine receptor pathway is the series of molecular signals generated as a consequence of an adenosine receptor binding to one of its physiological ligands.
Identifier: GO:0060168
Synonyms: positive regulation of adenosine receptor signalling pathway
Parent terms: is a positive regulation of G protein-coupled receptor signaling pathway; is a regulation of adenosine receptor signaling pathway
Regulates: positively regulates G protein-coupled adenosine receptor signaling pathway
Aspect: biological process
Evidence codes: IBA biological aspect of ancestor; IMP mutant phenotype

Genes annotated directly (1):
- ACP3 (acid phosphatase 3): involved in, IMP PMID:18940592; IBA
